# chr6 125195792 125234812

Organism: Mus musculus
Source: miEAA, miRBase Cluster precursor

microRNAs (2):
mmu-mir-3098, mmu-mir-8113
